tbx-9 (T-box transcription factor tbx-9)
Caenorhabditis elegans, TFLink, small- and large-scale evidence

Targets (3):
- sre-23 (Serpentine Receptor, class E (Epsilon))
- pck-2 (Phosphoenolpyruvate carboxykinase)
- xrn-2 (5'-3' exoribonuclease 2 homolog)
